Gene list: GOBP_MYOBLAST_DIFFERENTIATION_INVOLVED_IN_SKELETAL_MUSCLE_REGENERATION
Species: Mus musculus
Database: MSigDB 2026.2.Mm, GO biological process
Description: myoblast differentiation involved in skeletal muscle regeneration
Exact source: GO:0014835

Members (5):
- Dicer1 (dicer 1, ribonuclease type III)
- Mapk14 (mitogen-activated protein kinase 14)
- Mir489 (microRNA 489)
- Xirp1 (xin actin-binding repeat containing 1)
- Wnt10b (WNT family member 10B)
